GO term: endo-1,3(4)-beta-glucanase activity
Species: Candida parapsilosis CDC317
Database: Gene Ontology annotations
Description: Catalysis of the endohydrolysis of (1->3)- or (1->4)-linkages in beta-D-glucans when the glucose residue whose reducing group is involved in the linkage to be hydrolyzed is itself substituted at C-3. Substrates include laminarin, lichenin and cereal D-glucans.
Identifier: GO:0052861
Parent terms: is a beta-glucanase activity
Aspect: molecular function
Evidence codes: IEA electronic annotation

Genes annotated directly (2):
- ACF2 (Acf2p): enables, IEA
- ENG1 (endo-1,3(4)-beta-glucanase): enables, IEA
